Organism: Homo sapiens
Source: TISSUES (Jensen lab), knowledge channel; confidence from 1 to 5
Aspect: BrendaTissueOBO

Genes annotated directly: confidence 4, UniProtKB-RC (1924):
LYPD6, RSL1D1, ZNF662, CANT1, TNRC6B, PRPF40B, MAPKAP1, ZNF133, SLC17A6, MAP3K5, SLC30A3, ZEB1, KCND2, STXBP3, NDST3, OSBP2, RRN3, CFAP52, ZNF214, ENO2, TARDBP, REPS2, TMTC3, ANK3, H3C12,
NQO1, TRIM6, C9orf72, KCNK4, AFTPH, RNF13, NPY2R, TAFA5, RIMS2, HPCAL4, CALD1, BASP1, TSN, USP4, PIGH, DPP10, ABCG2, OTOF, USP46, PNPLA5, RPL17, GRM2, INSIG2, RAB14, ATP8A2,
PCNP, CKB, FBXW11, CSGALNACT1, PAQR6, CISD3, GLRB, GRB7, ACTR8, IDH2, UTP11, BRIX1, USP34, CINP, P4HTM, EXT2, KCNJ4, SNN, FAM107B, UBE2E1, CCT2, LDLR, NXPH3, YWHAE, KCNIP3,
SLC60A1, CCSAP, METTL24, KCNJ1, LHX6, PHF14, SCRN3, TMEM126B, EMC4, NADK, SYN1, FMO1, SRD5A1, ZNF658, LRRC57, EPS8L2, METTL18, FGF12, HMBOX1, ROM1, ME3, NT5C3A, PIGT, RTN3, TAF1B,
GRIK4, OLFM3, DDX3X, KCNMA1, UBE4B, CGN, ARHGAP36, SEMA5B, ZNF611, NDRG4, NELL1, ATOSB, MYCT1, PTPRA, LPAR1, NMNAT3, CAB39, LINC03122, KCNJ6, NOS3, USP16, FAM20B, CHRNA4, NCOR2, SNRNP35,
GABRG2, DMD, TRAF1, CAPZA2, COMMD5, CA10, SORD, CCDC167, CDK5RAP2, NOL4, MFSD8, EMC1, EYA3, GAS7, PDE4C, GJB6, PREX1, LEF1, CHP2, S1PR1, AGBL4, ESM1, F8, CRELD1, POLR3G,
ERBB3, SLC25A23, KIF6, DCLK2, RBM4B, FYRD1, HTR2C, BCAN, GPC6, BLMH, LRRC7, ADRA1A, MTMR9, AMZ2, MTNR1A, SYNPO, HERC6, NDOR1, TXNRD1, ZBTB33, ZNF211, PPM1K, CACFD1, ZNF212, MEIS3,
PLA2G4C, C1QTNF9, LOXL1, FBXL4, PRKACB, SNRPG, SGK1, SETD3, SLC25A12, TCF4, ZNF721, UNC5B, KLHL2, PPP2R1B, ALDH6A1, DKFZP761J1410, TDRKH, KNDC1, SNRPF, EGLN1, ZNF600, PRKAR1B, USP39, PRUNE2, MAT2B,
ZMYND11, NDEL1, ECE2, CHMP3, IL34, HAGH, TSPAN14, RXRA, RNASEK, FABP3, PMCH, SIRAL2, ADM, JMY, ACOT7, ARHGAP33, HYDIN, SLC6A13, SAA1, CLIC6, ZNF439, PNPLA4, CGREF1, EXD1, ANKRD34A,
SKP2, RILP, FOXRED1, CYCS, GNE, RXFP1, RLBP1, PCP4, ERCC6L2, SERTAD2, CRHR1, AMPD2, ATOH8, SLC25A29, MSRA, HS6ST1, KLK11, SLC25A37, PTPN7, HAX1, RNF20, CUX1, EZH1, RAB5B, SLC44A2,
CAP2, KCNIP4, RHOBTB3, ZNF649, RANBP2, FMNL2, ELMOD1, MICALL2, CREB3L3, CAMK2B, RAPGEF3, HARS1, PLSCR3, HTR4, NUDT12, ZBTB42, ESD, JAZF1, PCMT1, E7EPS1_HUMAN, CNOT12, PCDH20, GK5, ELAVL4, ZC3H6,
NELL2, GOT2, ELP5, BTN2A2, LMNA, PKP4, SDHC, RGS19, ARL13B, TTR, GFRA3, CD99L2, LGALS3, AKAIN1, LGI3, FDFT1, CCNL2, ABCB8, SGPP2, DGKG, WEE1, SCRN1, NPEPL1, PPM1F, KCNT1,
SYNDIG1, COMMD1, MCF2L, USP12, ADGRV1, RIPK3, GPR12, TPK1, GM2A, PTK2B, GNG3, LIN7A, THY1, MCAT, UBE2L3, ZNF346, PTPRR, RNF111, DCTN6, PRKACA, KDM2B, TOB1, OR7A5, GTF3C3, EIF1AX,
PPP4R3B, CHRNB2, SOX14, CMTM8, SIAH3, ARPP19, PTGS1, TMEM130, TTC8, RNF170, COX11, ITGA6, MARCHF3, ZNG1B, PLSCR4, GTPBP10, HM13, ELOVL7, BCOR, ATG14, CD164, ANKRD28, COPZ1, ARHGAP44, LRP2BP,
PWWP3B, PSTK, ARIH2, AIDA, JMJD1C, ALDH1L1, SASS6, GSS, SMC6, RAB6B, PRTFDC1, ATXN2L, VMA22, SLC27A4, BCAS1, IFRD1, OR13A1, RBM24, SG223_HUMAN, PARK7, DNAAF1, MOSPD2, PRMT9, HOMER1, SGIP1,
LRRC49, SEC22C, ZFTRAF1, ASB8, GRIN1, PCDH9, C14orf132, LARS1, PCSK2, MYCL, GALC, COX10, CCDC3, TMEM223, CAPN12, SLC6A8, SLC4A8, TPP1, GMFB, NODAL, ADGRA2, SEMA7A, KLF3, ADCYAP1R1, CCDC126,
WSB2, PRICKLE4, MLANA, PRKCG, BACC1, SNCA, KDSR, KIF1C, RBM26, GPR85, ZNF23, FGD6, MLC1, CACNB4, DRD2, UBE2Q2, HYLS1, WFS1, RPF1, TAMM41, HOGA1, NDUFAF4, SMIM8, EXOC5, PSD4,
NPL, SRSF2, ZC3H15, PPP2R2C, MPDZ, ATG13, PIAS1, ADAR, CD47, PLCD1, GJC3, ZFP90, ACVR2A, NSD2, C2CD4C, GIMAP1, TMEM233, GNAZ, SLITRK1, FUCA2, LRP3, LGALS8, ZFC3H1, NOVA1, GSKIP,
EVI2A, SDR39U1, DGCR6L, JAKMIP1, UPRT, ENOPH1, ZNF384, DNM1L, HEATR5B, DOP1A, SYT15, RASL12, CDIP1, EOGT, SLC25A34, SUMO3, ZSCAN1, HCFC2, PPP2R5C, RAB40B, PDHB, FLI1, PACS2, MISO1, SULT4A1,
ARAP3, SLC1A1, RRAGA, ZNF839, ASRGL1, FLRT1, RPS6KA5, TGFA, FAM131B, PPIH, SLC35F3, LARP6, ENTPD6, ARNT2, GOLT1B, RBP7, SECISBP2, SQSTM1, RANBP10, SPIN1, YAP1, RHPN2, GRIK5, RAP1B, HSP90AB1,
UBE2W, SLC4A2, ZFYVE27, TRPM3, TGFB2, TSFM, CRHR2, MRAP2, GABRA4, MKKS, ELOVL4, PRPF40A, VARS2, ACAP3, BEGAIN, DDX17, CFLAR, ECHDC1, NME7, NRG1, RAB37, DDX3Y, FAAP20, GRAMD1B, SLC18A3,
SHANK1, TANGO2, ABHD5, HADHA, ZNF621, GAL3ST4, MTHFS, 61E3.4.4-001, PRCC, GSDME, BTN3A1, PPFIA2, RNASEH2A, BICD1, HMGCR, ATG2A, ENTREP3, IGFBP7, FRMPD4, ACTR3B, USP54, ETF1, MRFAP1, SMAP2, PTPRN,
NT5DC1, RIPOR1, DYNC1I2, GPR183, ADD1, CAMKK1, CNR1, PRAF2, EHHADH, MAP7, SLC3A1, TUBGCP3, TSNAX, TOX2, A1A525_HUMAN, RNF207, MTHFR, HS6ST2, GABBR2, TAFA1, ZNF189, BRINP3, PRKCD, KCNE4, OPN4,
RIMS1, CHTOP, CHN2, C2CD5, TRIM34, NSF, KCNQ2, PPIL2, DEAF1, RPE65, CDH12, COQ6, SCG3, ACSF2, ABR, STXBP1, HPGDS, SLC9D1, HTR3A, BAIAP3, PUM1, AKAP6, TSPAN7, ORC4, RHOT1,
KIF16B, IFIT5, LRRC4C, PLEKHH1, LCP1, MRTFB, HEPN1, KALRN, ITM2C, N4BP3, TAS2R1, D2HGDH, PPP3CA, ENC1, TAFA2, TRIM36, ZNF620, ACOT13, PLXNA4, CHRNA6, SETX, PAFAH1B1, PGPEP1, SAMD9L, FLII,
CACNG5, SYNGR3, CDK16, PDE8B, RDX, MAP10, ANO10, MC4R, ITIH5, AIFM2, LMCD1, ZNF664, FAIM2, PNMA5, CYP2J2, AIFM3, CHN1, ZNF286A, SPP1, UBL3, COPB1, RXFP3, ATRNL1, ZZEF1, FOXP2,
GJB1, SLC23A2, SLC18B1, MBD6, ZNF195, RAB18, HIPK2, PALM2AKAP2, PCNX4, CLK1, SMIM29, MYH11, GON4L, SPAG6, BMP8B, TOP3A, EEF1E1, RCVRN, CADM4, SLC1A3, ARB2A, RASGEF1A, CD84, SLC6A7, NFKB1,
WTAP, TOR1A, IMP4, PNPLA8, RFX8, ACP7, MOBP, NPAT, ARPP21, CWF19L1, AKAP13, SCAMP5, CCSER2, KL, NOTO, FUT8, SERTAD4, MAPK10, HOMER2, S1PR3, PPME1, ELAC2, CLTA, GNG7, AHCYL2,
SLCO2B1, SATB1, SLC25A46, PAM, ICE1, KIAA0319, CDK18, CACNB1, GARS1, Q2LD45_HUMAN, HSPB8, CLPTM1, NWD1, TYW1, DAPK1, CABLES1, TSSK1B, TNK2, H3C3, EPOR, SLC30A8, MPP7, SHPRH, IL13RA1, HBS1L,
MINPP1, MYLK, ADH4, SNX32, SLC4A3, RBM11, PRMT6, MXI1, ULK3, PIP4K2A, FOXJ3, ZFAND6, XPC, NAP1L6P, CEP44, DEPDC4, UBE2F, STK25, RAB2A, SYVN1, NUP153, LRRN4, MRO, YIPF1, CELF6,
KCTD18, UIMC1, ARHGEF3, CALB1, RPL28, ATXN7L3, SDCCAG8, NALF1, NTRK2, PDE4DIP, HERC3, TMEM185B, PACSIN1, GPT2, GFAP, SYP, STIM2, GPR17, SESN2, LINGO1, KLHL21, TLR4, EHD3, MDGA2, LACTB2,
KIF1A, ADORA1, CDKL2, DPCD, WSB1, SEPTIN2, CFAP91, RBBP6, DLGAP1, CACNA1E, TBC1D1, GDPD2, TPST1, UBQLN2, ELK1, SIRT5, MCF2, ZC3H12C, S100A1, TMEM220, SYT16, DBNDD1, CHMP2B, KCNAB2, MAP2K4,
PON2, FAM161A, PHACTR3, FAM171B, KLK7, MYRIP, SERPINI1, SLC2A3, EFTUD2, PCID2, SNTG1, PYCR3, KISS1R, GRIA3, SETDB2, TMEM132D, ATP10B, ALPL, TAF13, MRPL57, FRMD4A, KIF19, CTNNB1, ARL8A, SNX10,
LIMA1, ATP6V1H, SH3TC2, TMPRSS9, ARHGEF33, DENND1A, MAPK9, COX7A2, ALDH18A1, CSRP1, CBR1, PDC, RPL19, DCLK1, ZNF569, ZNF138, DDX23, RBBP5, ADIPOR2, PCDHB6, BRK1, H3C6, SLC43A2, LDLRAD2, MON2,
FARS2, B3GALT2, CNIH4, GSTM5, EML2, ECPAS, ACLY, ELAPOR2, HACE1, BTBD10, CREBZF, APBB1, UBE2J2, EVL, DRC11, PXDC1, DDI2, NCKIPSD, WDFY3, OAT, NT5M, UQCRC1, PSMD9, NRIP2, CTNNA2,
DTNA, SLC22A15, OLR1, ATP11C, DNAH6, NKD1, ATP6V1B2, CDC50A, FAXDC2, RMDN3, POGLUT1, LAMP5, OLIG2, STUM, NEIL2, CFC1B, SLC1A2, PPP2R5D, ECEL1, UBP1, TRAF5, RGS14, TMEM255A, AP3B2, TTYH2,
TMEM214, MTHFD1, ANGPT2, TMEM132C, MYO16, RPS6KC1, SPIDR, NT5C2, BMPER, PRKCH, FAM3A, SLCO4A1, PLD5, ACTR10, CTNNA1, DHX29, NPTX1, TDRD5, CAMTA2, FAM169A, SERPINA3, MYBPC1, PCDH10, COX4I1, EEF1A2,
PEX5L, SHOC2, TBC1D2, VTI1B, ADI1, ATP5MC3, RTN4IP1, CCN3, ZBTB18, NISCH, NRGN, BCL7A, L3MBTL2, WWTR1, SDC4, ACP1, ARMC6, BEX1, CAPN15, CRTC1, R3HDM1, RASGRP1, JAM3, CASQ2, DDB1,
PHKA2, ATP1A3, DNAH7, SMOC1, KLF12, AKAP7, RAPGEF4, ADCY2, ARHGAP21, SPOCK2, STAP1, SLC39A12, EPM2A, TFE3, ERI2, DNAJC6, ATP6V1A, THRA, SNAP25, ZCCHC9, NCEH1, FRA10AC1, DAZAP2, HEBP1, KLHL9,
PTGES3, IFT22, TAGLN3, KLK8, MPC2, LPCAT1, CCKBR, PSMD6, CADPS, SRP9, BRF2, SPIRE1, OPALIN, ERMN, GRAMD2A, LYPD1, RRAS2, FRMPD2, GRIA1, GEMIN8, DDOST, TPD52, GAP43, SLC26A4, UST,
PCCB, LRTM1, EIF3M, SLC6A17, ZNF710, PDE8A, KCNQ3, TMT1B, C1GALT1C1, PHC3, ZCCHC4, GBGT1, PARP3, E5RGE8_HUMAN, SEPTIN3, SART3, TNFSF10, NXPE3, PPP2R2B, EPB41L1, CMKLR2, TBXAS1, LRRC70, KCND3, ASPH,
DNER, RPH3A, ZFP62, GRAMD2B, SPSB3, ID2, GALNT11, AHCYL1, CNN3, CLEC18A, ELP3, BRF1, TMEM165, CADM2, SCG2, NEK6, GSTO2, MRPL36, UGT2A1, CCNO, TMEM41B, ZNF34, PHYHD1, USP8, ATP13A4,
ACSS1, MED21, PORCN, NUDT3, UBE2A, PRND, PSD2, CLNS1A, OMA1, LHFPL1, GNPDA1, SVOP, SH2D5, GSN, NCOA7, EXOG, SMARCE1, PABPC5, FOLH1, SLC16A4, LPAR6, RUNDC3A, TPGS2, AARSD1, STKLD1,
MAP9, PCYT1B, FICD, QCR10_HUMAN, PTGES3L-AARSD1, DNAAF5, GLMP, LRRTM3, ELOA, MITF, MSMO1, ZDHHC9, DNAAF4, SKAP2, TCAF2, NECAB2, C1QTNF8, TMEM273, NDUFB6, GCA, TMX1, SMN2, SPRY2, DDTL, SAA2,
RCN3, INTU, NAPB, CMPK1, EMX2, GAPT, LRTM2, RSU1, ACER3, ZNF506, VWA8, ARK2C, SRSF10, DOCK7, ZNF618, TMEFF1, ZNF180, YI025_HUMAN, EIF3F, ZNF48, HTR2A, SCARB2, SUMO1, RNF208, ARHGEF7,
POLR2M, SHISA6, DLD, OTUD6B, ID3, SLC4A10, C1QTNF9B, FLYWCH1, AMIGO1, ZNF75D, SIRPA, BMPR2, SNRPD3, TPRG1L, BCKDHB, MIB1, BLTP1, GPR61, RGS7BP, MAP7D2, IDH3A, STOM, HYI, BBS10, PHLPP2,
ATP1B2, PEBP1, ANKS1B, MEGF9, ANO3, SACM1L, RAB6A, CARM1, SUSD1, SGCE, FARSB, AGTPBP1, RPRD1B, KIF13B, INTS3, NMRK1, LONRF2, NGLY1, DBNDD2, MYNN, ZNF493, NFIC, HAUS8, PAPLN, RALYL,
ITPKB, WNT4, HDAC10, DHRS11, MICAL1, SPHKAP, HMGN4, NDUFA8, PER1, RASGRP2, APLN, TP53BP2, ZNF708, DPF1, ETV3L, KITLG, GABRR1, PLCD3, CHD6, TLK1, TMED10, COQ10B, TAX1BP1, CYP46A1, RAP2C,
OLA1, CPED1, ADORA2A, PPP2R5A, PEG3, LSR, ABHD13, H3C2, IFI16, TNFAIP1, PKD1L2, QTRT1, WWC1, LMO3, AMT, DENND5A, BTD, BST1, PLD6, SIRPB1, CUL9, EPHA4, BCLAF3, CCDC77, DPYSL5,
GALR2, MAP1LC3A, RGS18, CHRNA2, CREG2, NDRG2, SPOCK3, SLC5A7, YAF2, AP3S2, RASGRF2, NEUROD6, CNTN1, PRRG1, HTT, TIMM9, J3QL51_HUMAN, SLC38A1, LMBRD1, EVA1C, TIPE3, MYO18A, SUN1, CHRFAM7A, GTF2H1,
BTBD7, CYP2D6, CPOX, SLC11A2, KIF21A, MMGT1, RAP2A, KLF8, NOL3, LRRC4B, WDR36, PHACTR1, IRX6, PRKCB, RFC5, GFRA1, TMEM47, UCK1, H3BQ75_HUMAN, KCNB1, CORO2B, ARNT, PPP4R2, MLH1, MPP2,
CRYZ, SBDS, NUAK1, ZNF322, KCNN2, PSMB5, ANKRD50, DNAJC5, PITPNM3, LHFPL6, LSM1, CACNG4, LMBR1, VEZT, KCNAB1, HMGN3, TMEM11, SORBS2, MED15, SLC35D3, TPM1, RASD1, GNPDA2, DMTN, FAM234B,
GPBP1, EXTL2, CMSS1, PLEKHM3, UFL1, SETD2, TBCEL, MICU1, PKN1, UCMA, PARS2, DMAC2L, CLDND1, HOXD1, CPEB4, CLCN6, GABRG1, CD55, RGL2, POC5, MTREX, PNPLA7, PIP5K1A, CLDN2, EXD2,
RRP12, PCDH19, ACP2, FAM234A, FRS2, KCNF1, GLTP, PHF6, IL1RAPL2, PDPR, ING5, UBAP1, SLC37A3, ARHGDIA, HEXA, MAMLD1, PARP9, CLSTN1, SYT11, AFDN, RALB, DUSP22, RRM2B, KIF22, SLC7A8,
MITD1, TESPA1, FDXR, BEST1, ZFP82, H2BC18, BCORL1, AAGAB, SEC31A, MRFAP1L1, SCNN1D, DNAJC24, DDX41, CTC1, KIF1B, IMPA1, H3C10, MYO1H, RRAGD, CYFIP2, C1orf35, RAD52, HHAT, RPN1, SULT1A1,
IFNGR1, PDE5A, RTCB, P14, SLC4A11, ASMT, INO80C, ACTR1A, CYB561, TMTC1, MATR3, ATL1, ALDH4A1, LMTK1, XPO1, FYTTD1, SIAE, FEM1B, USP43, CPNE8, CNNM3, KCNJ13, LPIN1, AKAP8L, CENPN,
CHIC1, SF1, CHORDC1, PDIA6, KIF5A, RIC3, TGFB1I1, UQCR11, MOG, ZDHHC8, SYBU, PPARD, LAYN, RFXAP, SDHA, GABRA2, RERG, CKMT1A, SGSM3, NIPA1, KCTD13, PLAAT3, ANAPC4, CAMKK2, IFT80,
TMEM53, RTP5, SPOCK1, COPS3, CDC42, GIN1, TVP23A, FIP1L1, PHYHIPL, VWC2L, ADRA1D, PDE2A, PLEKHB1, KRABD1, ATP6AP2, SOS1, TRH, FXYD6, KCNC2, SEPTIN4, HECTD2, HCN4, TMSB4Y, IL20RB, ATP6V0A1,
RICTOR, RAB2B, ITGA3, H2BC9, ELAVL3, MRAS, OGDHL, ZMYND8, HS6ST3, MEF2A, IWS1, SLC6A12, CCNDBP1, DRD5, CYP7B1, PELI3, RNPS1, SNX14, SLITRK3, PEX1, ZNF41, EMC7, H3C11, ZNF354B, NR1D2,
ALDH7A1, SPAG16, TIMM44, ZSCAN20, KLC4, PDLIM2, GTPBP8, KLF10, PIGG, REM1, RABAC1, HPCA, PRDM10, RGN, CDK5R2, TSPYL2, PIP4P1, DNAJA1, STEAP1B, GNA14, SERPINE2, HLCS, SCP2, H3C1, RYR2,
SH3BP5L, ANXA6, NFIB, GPR155, TEPSIN, THEMIS, LRRN3, SLC35D1, NKPD1, RBM25, NDUFS3, AIF1L, CX3CR1, RAD51D, RGPD8, HSPA13, SLC16A12, CERS1, PSMC6, DKK3, DCUN1D1, RPAIN, ZFP1, DST, MRPL10,
PPIL4, NR2E1, ARHGEF28, TMEM67, MFSD12, PCDH17, SEMA4F, LGALS1, ATIC, CPT1C, GABARAP, TMEM17, E9PPC7_HUMAN, PLPPR3, MDH1, MYBBP1A, PMS2, GNAQ, SEC23A, INPPL1, ERMARD, ZMIZ2, CHMP5, BLTP2, ABCC4,
SLC1A4, RHOB, ARV1, MYZAP, OR2S2, IPO9, GALNT2, CNNM1, SHISA5, TMEM232, CHML, ATP2C1, H3C4, DNAJA2, PI4K2A, PKIB, TSC2, NPNT, GSTK1, SCN3B, ZSCAN18, SLC14A1, PGM1, DYNLT3, MRPL50,
HRH3, RND2, MPP1, TAF11, KCNA1, ENTREP2, C1QTNF3, NUP93, GNA12, CACNA1C, SLC5A11, DRC1, DPH6, PTP4A1, MAD1L1, UPK3B, ELP1, TBCE, WNT10B, MCL1, TUBA8, AP1S1, GJC2, CACNG3, GLUD1,
GNA13, RPP38-DT, HLA-B, SLC22A1, MFAP3L, FRAS1, ZNF691, NCBP3, HDX, VAMP7, PLS3, H2BC11, NME9, MECR, RUFY2, LHFPL5, SAP18, EML4, OTUD5, KCNH6, CHCHD7, TENM2, ASPHD2, KLF4, CALCR,
IRAG1, NIM1K, WAC, PLXNB3, LRPPRC, TAF6, DRC8, TUSC2, ENY2, RASSF8, FN1, CFC1, MBP, NRCAM, SOCS5, LSS, NDUFAF2, KLHDC1, PRUNE1, SLC39A14, GCLC, PLEKHA5, HADHB, FBXL5, TMEM144,
NOL9, JADE1, DEPP1, DAOA, LPAR4, SEL1L3, STT3A, HSDL2, TMEM128, AGPAT5, KIAA0319L, MSTO1, SERINC1, HOXA10, GEM, GRID1, ZDBF2, SGPP1, WWC3, USP45, PLEKHA7, ARHGEF9, ING2, TIGD6, ATP2B2,
TRMT10B, ARL3, RAB27B, TNS3, TOR1B, ASTE1, RNF7, CES5A, PITHD1, MAPRE2, SLCO1C1, CNPY3, HAP1, SLC25A48, FHL1, RO60, MFSD6, PTPDC1, KCNH2, STRIP1, RSPO3, SLC13A3, YWHAZ, MOGS, OPCML,
UBA6, SCYL1, FBXL15, CRYL1, VPS8, KLHL13, TCAIM, CHRNB3, ZNF10, TMIE, DGKH, MTRF1, ZNF2, PARG, ARFGAP2, TMED4, MFRP, ERMP1, SLF1, NEUROD4, I3L0M8_HUMAN, TSC22D1, ABCG4, TDRD7, GARNL3,
P2RY12, VPS45, ZNF442, MRPS25, ARID4B, ATXN10, PHF2, NYAP1, CCDC88A, PIRT, SMN1, APP, LZTS2, SOD2, ALOXE3, ABCB1, IPCEF1, AZIN2, PAK6, RGS4, ARG2, ADCY3, ZNF540, PDE4B, CSAD,
STYK1, NEGR1, CSTPP1, DMTF1, SLC35E3, NMB, CDH4, ABCF3, PHLDA3, CCNI, COPS8, ASIC2, PEX10, ATAD3C, PEMT, ABLIM2, SLC16A14, CCAR2, HP1BP3, VPS37C, PNKD, P2RY13, LHX2, INO80Cp, H3C7,
SARAF, ENKUR, ISCA1, ERGIC1, NFASC, PDIA2, EIF5A, NLK, MSL3, RAB4A, CYP26B1, THAP10, PNCK, TACO1, SRRT, BRSK2, TLE4, LANCL3, EPS15L1, RNF121, ENTPD5, NOG, STOX1, TMEM108, GAB3,
PDE6B, DNAJC19, LRGUK, SYT3, BDH2, HCK, CORO1B, ZNF25, MAP7D1, RAB5A, ACAT2, LSM4, H3BMM0_HUMAN, CBFA2T2, STMN4, PDHA1, VASP, PTGR1, SLC45A3, PI4KA, CYB5D2, PDYN, PTER, GRK1, ACOX1,
PDP1, KCTD1, SLC7A10, RAN, MB21D2, OSBPL8, CPE, NPY5R, TRAFD1, HTR6, RGS8, AKR1B1, GALNT17, MRPL11, PSMD10, PHF24, CSDE1, GEN1, HAAO, OPRD1, STOML1, EFNB3, CENPM, NEMP1, SYNPR,
NARS1, PRKCZ, SRPRA, TLE5, ZNF584, CAPN5, MTMR7, GABARAPL2, DNAJA3, EIF2AK1, CES4A, UBE2G1, PHC2, ETV4, SPIN3, PTPN5, SYT1, RAB24, PPIA, NDNF, H3C8, CKMT1B, MTCH2, CACNA1A, ETNPPL,
HS3ST5, MAX, ZC3H12B, RAB26, EFS, SYT5, ACES_HUMAN, NDUFB7, CCKAR, SLC17A7, DPP6, STXBP6, ATP2B1, HSPBP1, CHID1, PRDX2, NEK4, MAP1S, DNALI1, CRHBP, IL32, SMOX, TIMM17B, EPHX1, BUD13,
RGS3, CHRNA7, ZNF329, TMEM158, ARL8B, CARNS1, SLC18A2, ATP13A2, PHIP, PLLP, HLF, CTXN2, MAML2, SUCLG2, SLC16A3, GPI, CDH1, NKX6-2, SH3D19, MTURN, ABTB3, SAFB2, SLC35F1, NDUFS1

Term: forebrain
The anterior of the three primary divisions of the developing vertebrate brain or the corresponding part of the adult brain that includes especially the cerebral hemispheres, the thalamus, and the hypothalamus and that especially in higher vertebrates is the main control center for sensory and associative information processing, visceral functions, and voluntary motor functions.
Identifier: BTO:0000478
Parent terms: part of brain
Child terms with annotated genes: telencephalon (1547); diencephalon (445)
